Organism: Homo sapiens
Source: ChEA3 tissue library, breast
Content: genes co-expressed with the factor in samples of this tissue

Co-expressed genes (299):
KDM3B HUWE1 SP1 NSD1 HECTD1 DICER1 CBX5 CCDC6 ATG2B AP1G1 ARFGEF2 GRHL2 PRRC2B ARID2 PKP4 GTF2I PDPK1 NOTCH2 KDM5B CHD8 ASH1L RABGAP1 SLC39A9 SGPL1 SEC16A
SORT1 PRR14L HTT UBE4A MRTFB VEZF1 DMXL1 MON2 SLC9A2 WDFY3 MYO5C DIP2B ARFGEF3 AKAP11 CEP350 ZNF398 ANGEL1 TRPS1 ARFGEF1 GAPVD1 MED13L RALGAPA1 DIDO1 LRBA CHD6
CREBBP MED13 ZMYND11 CNOT1 LRRC37A16P SCRN1 NCAM2 NF1 SLC38A1 ATXN1L HAPSTR1 CDC42BPB MBTPS1 DOP1B TRRAP HELZ TJP1 VPS13D BLTP2 SNRNP200 ANKRD61 GSK3B DNAJC13 ANKIB1 ZNF217
SPTLC2 SEL1L FOXA1 TOP2B SIN3A PCDHGB1 IQCE PPM1H MAGI3 SHROOM2 CMTM4 SCAF8 FBXW11 ZNF12 PIK3R3 HDLBP HERC1 CPNE3 LMTK2 TBC1D5 CAND1 CHD4 KLHL11 DCP2 BIRC6
PPP6R3 WAPL UBR3 ATMIN ZCCHC14 ZBED6 JADE3 ARHGAP5 ERBB3 PDS5B TRAPPC10 PATJ ALMS1 CNNM4 UBN1 HIPK1 GTF3C1 RBM12B PMS2 ZBTB39 PTBP3 DMXL2 AREL1 CIPC ZNF687
LARP4B SPOPL YLPM1 MTCL2 ATP9A MLEC NCOA2 SIX4 ATP8B1 ZBTB41 RAB3D SRCAP TTC3 FBXW2 TCAF1 SYNJ2BP LRATD2 CDC50B PBX1 LMBRD2 USP9X ZNF460 AMIGO1 MAP3K1 ADAR
NBEA FAM91A1 DAG1 LARP1 NSUN7 GPD1L RP5-1022E24.6 GOLGA1 COPB2 ICE1 PIK3R4 GPR107 NSF ZFP62 MAP4K3 ACVR1B ANKRD18EP CDYL2 DDX6 PAPOLA MSX2 CDH1 FAM168A ZBTB42 NOMO3
SMCR8 KIAA0232 NIPBL GTF3C4 MTMR4 EMP2 PI4KA NEBL BRWD1 PANK3 STRBP MIER3 ARHGAP32 CAMSAP1 DDI2 WASL MPP7 PURB CTNND1 COPG1 GNS EIF4B UBFD1 KLHDC10 FBXO34
PCDHA11 AFF4 MGA EIF3C SCYL2 PDPR ZNF507 ESRP1 BTBD7 COG3 MCCC1 PAK2 RAB15 SPECC1L TBC1D30 HACD3 KATNIP PCYT1A NOTCH2NLA CLTC ZC3H11A RBAK PHC3 ATXN7L3B GOLPH3
ERMP1 ATXN7 USP34 SPIN1 CDK13 DIP2C VIPAS39 UBR5 NBPF1 ERCC6L2 HNRNPUL1 ESRP2 CLOCK PHF8 GBF1 ZMYM3 PARG DCAF7 BMPR2 CERS2 LATS1 RBM12 ARHGEF12 GLG1 FREM2
NCOA3 SP3 DLG3 TMCC1 FNIP1 DDB1 HCFC1 USF3 TMBIM6 CCDC85C TRIP11 SMG1 BAG5 NHSL3 ASXL2 PLEKHF2 DENND11 SUDS3 CAPRIN1 RP3-382I10.7 MCM3AP KMT2D LARGE1 LRRC1 TMED8
ELK4 SBNO1 WDR20 TSC1 WASHC5 AGGF1 ADNP2 HEATR5B ZMYM2 VPS13B PPP1R13B PCNX3 EPB41L5 ZNF148 ZNF609 PDIK1L TSPYL1 SETDB1 TMED10 ZNF510 EIF4EBP2 SHANK2 ZHX3 CEP192

Transcription factor: ARHGAP35 (Rho GTPase activating protein 35)
